positive regulation of response to stimulus
Homo sapiens, Harmonizome dataset GO Biological Process Annotations 2023

Any process that activates, maintains or increases the rate of a response to a stimulus. Response to stimulus is a change in state or activity of a cell or an organism (in terms of movement, secretion, enzyme production, gene expression, etc.) as a result of a stimulus. (Gene Ontology, GO_0048584)

Link: http://amigo.geneontology.org/amigo/term/GO_0048584
Set type: biological process
Association: gene-biological process associations from curated gene annotations
Measurement: association by literature curation

Genes (78):
- ABRAXAS1 (abraxas 1, BRCA1 A complex subunit)
- ACTL6A (actin like 6A)
- ACTR5 (actin related protein 5)
- ACTR8 (actin related protein 8)
- ADIPOQ (adiponectin, C1Q and collagen domain containing)
- BABAM1 (BRISC and BRCA1 A complex member 1)
- BABAM2 (BRISC and BRCA1 A complex member 2)
- BRCA1 (BRCA1 DNA repair associated)
- C6 (complement C6)
- C7 (complement C7)
- C8A (complement C8 alpha chain)
- C8B (complement C8 beta chain)
- C8G (complement C8 gamma chain)
- C9 (complement C9)
- CCDC117 (coiled-coil domain containing 117)
- CD80 (CD80 molecule)
- CDKN2AIP (CDKN2A interacting protein)
- CEBPG (CCAAT enhancer binding protein gamma)
- CFP (complement factor properdin)
- CNKSR3 (CNKSR family member 3)
- DEPDC1B (DEP domain containing 1B)
- DHX9 (DExH-box helicase 9)
- ECHDC3 (enoyl-CoA hydratase domain containing 3)
- EGFR (epidermal growth factor receptor)
- ERCC6 (ERCC excision repair 6, chromatin remodeling factor)
- EXTL3 (exostosin like glycosyltransferase 3)
- EYA1 (EYA transcriptional coactivator and phosphatase 1)
- EYA2 (EYA transcriptional coactivator and phosphatase 2)
- EYA3 (EYA transcriptional coactivator and phosphatase 3)
- EYA4 (EYA transcriptional coactivator and phosphatase 4)
- FCGR2B (Fc gamma receptor IIb)
- FGF10 (fibroblast growth factor 10)
- GATA3 (GATA binding protein 3)
- GPR151 (G protein-coupled receptor 151)
- H2AX (H2A.X variant histone)
- HOMER1 (homer scaffold protein 1)
- IER5 (immediate early response 5)
- IFIH1 (interferon induced with helicase C domain 1)
- IFNL1 (interferon lambda 1)
- IL15 (interleukin 15)
- ILK (integrin linked kinase)
- INO80 (INO80 complex ATPase subunit)
- INO80B (INO80 complex subunit B)
- INO80C (INO80 complex subunit C)
- INO80D (INO80 complex subunit D)
- INO80E (INO80 complex subunit E)
- LOC101929977
- LRRC70 (leucine rich repeat containing 70)
- MAVS (mitochondrial antiviral signaling protein)
- MCRS1 (microspherule protein 1)
- NFRKB (nuclear factor related to kappaB binding protein)
- NPAS2 (neuronal PAS domain protein 2)
- PCNA (proliferating cell nuclear antigen)
- PLA2G1B (phospholipase A2 group IB)
- REG3A (regenerating family member 3 alpha)
- RIGI (RNA sensor RIG-I)
- RNF168 (ring finger protein 168)
- RNF8 (ring finger protein 8)
- RPS3 (ribosomal protein S3)
- RSAD2 (radical S-adenosyl methionine domain containing 2)
- RUVBL1 (RuvB like AAA ATPase 1)
- RUVBL2 (RuvB like AAA ATPase 2)
- SELENON (selenoprotein N)
- SIRT1 (sirtuin 1)
- SMCHD1 (structural maintenance of chromosomes flexible hinge domain containing 1)
- TAF9 (TATA-box binding protein associated factor 9)
- TFPT (TCF3 fusion partner)
- TGFB2 (transforming growth factor beta 2)
- TIGAR (TP53 induced glycolysis regulatory phosphatase)
- TMEM161A (transmembrane protein 161A)
- TRIM28 (tripartite motif containing 28)
- UBE2N (ubiquitin conjugating enzyme E2 N)
- UCHL5 (ubiquitin C-terminal hydrolase L5)
- UIMC1 (ubiquitin interaction motif containing 1)
- VDAC1 (voltage dependent anion channel 1)
- WNT5A (Wnt family member 5A)
- WRAP53 (WD repeat containing antisense to TP53)
- YY1 (YY1 transcription factor)
